Chikungunya
Homo sapiens, Enrichr library Rare Diseases GeneRIF ARCHS4 Predictions

Set type: genes associated with a disease
Resource: https://www.ncbi.nlm.nih.gov/gene/about-generif

Genes (200):
RAPGEF1, HCLS1, PARP12, LILRB4, LITAF, GRAMD1A, LACTB, SBNO2, ACSL1, IL1RN, SLAMF1, IRAK2, HLA-A, MAP2K3, CSF1R, ARAP1, ZC3H12A, RNF19B, STX11, DTX3L, CD68, LCP1, PIK3R5, AP5B1, NFKBIE,
SPHK1, CD80, TNF, RELB, PLAUR, CCRL2, SOD2, MAN2B1, PFKFB3, PIK3AP1, TRIP10, CEBPB, CD274, TCIRG1, LAPTM5, APOL3, PLEKHO1, EHD4, STAT6, IL15RA, EMILIN2, PLEKHM2, CHMP4B, ARHGEF11, ADORA2A,
IRF5, PARP14, RHOG, TYMP, OSCAR, ABCD1, HLA-B, CXCL11, MYO1G, SRC, IL27, IFIT2, IFIH1, LAMP1, ISG15, MOB3C, UNC93B1, ITGAX, ICAM1, GNAI2, NOD2, NINJ1, TAP1, GMIP, FCGRT,
TLR2, ACOD1, SIRPA, PML, MGAT1, SOCS3, RAB5C, ZNFX1, WDR1, CAPZB, IFI35, SIGLEC1, SLAMF7, NFKB2, IFIT1, ELL, CMTR1, CXCL3, TRAF1, IFI6, CMPK2, ARHGAP31, SIGLEC9, CREG1, SOCS1,
RPS6KA1, IFI30, SPI1, OGFR, MX2, PLEKHO2, TNFRSF1B, HLA-DRB1, CH507-9B2.1, TNFRSF14, TRIM25, LILRB2, PILRA, TMEM127, NCF1, GPR132, DRAM1, TNFSF9, ADPRH, MX1, MYO9B, PIM3, CD40, ISY1-RAB43, PTPN1,
ZDHHC5, CD4, BCL3, PPP1R18, LILRB1, CYBA, C3AR1, DUSP5, GRN, SLC2A6, CCR1, PARP10, TNIP1, LY6E, LYN, EFHD2, ARHGEF2, CTSH, THEMIS2, RIPK1, MAPKAPK2, ISG20, OASL, PRKCD, STAT1,
LGALS9, SAMD9, GRINA, TNFAIP2, IFIT3, DHX58, CASP5, NCF2, VASP, IFNGR2, RAB35, DDX60L, IER3, SQOR, ANXA11, PSAP, PI4K2B, RSAD2, MMP19, CD53, IRF7, NUCB1, TOM1, IL10RA, IFI44,
PTGS2, ELF4, B4GALT5, RAB7B, OAS1, GBP2, OAS3, AMPD3, CCR5, STAT5A, LILRB3, EHBP1L1, EHD1, LAP3, GPR84, SLC15A3, GBP1, EPSTI1, MSC, CTSZ, TICAM1, NFKB1, HELZ2, HCK, OAS2
